somite specification
Rattus norvegicus, Gene Ontology annotations

The process in which individual somites establish identity during embryogenesis.

Identifier: GO:0001757
Parent terms: is a segment specification; is a embryonic pattern specification; part of somitogenesis
Aspect: biological process
Evidence codes: ISO sequence orthology

Genes annotated directly (4):
- Cobl (cordon-bleu WH2 repeat protein): involved in, ISO
- Dll1 (delta like canonical Notch ligand 1): acts upstream of or within, ISO
- Meox1 (mesenchyme homeobox 1): acts upstream of or within, ISO
- Meox2 (mesenchyme homeobox 2): acts upstream of or within, ISO
